Relations of Homo sapiens CHDH in curated interaction databases, through Pathway Commons

CHDH interacts with BPNT1 (IntAct/BioGRID) [PMID 28514442, 33961781]; COQ9 (BioGRID) [PMID 27499296]; FAHD1 (BioGRID) [PMID 33961781]; ISCA1 (BioGRID) [PMID 33961781]; KLK6 (IntAct) [PMID 32814053]; MALSU1 (BioGRID) [PMID 33961781]; MAP1LC3A (BioGRID) [PMID 25483962]; METTL14 (BioGRID) [PMID 36597993]; MRPS24 (BioGRID) [PMID 33961781]; NDUFA4 (BioGRID) [PMID 27499296]; NDUFS7 (IntAct/BioGRID) [PMID 28514442, 33961781]; NOTCH2NLA (IntAct/BioGRID) [PMID 25416956]; RPL8 (IntAct/BioGRID) [PMID 21900206]; SEZ6 (IntAct/BioGRID) [PMID 21900206]; SLC25A40 (BioGRID) [PMID 33961781]; SQSTM1 (BioGRID) [PMID 25483962]; TMEM70 (IntAct/BioGRID) [PMID 28514442, 33961781]; TRIM67 (BioGRID) [PMID 36215168]; TRMT1 (IntAct/BioGRID) [PMID 28514442]; UQCRFS1 (BioGRID) [PMID 33961781]; YARS2 (BioGRID) [PMID 33961781]; YBEY (IntAct/BioGRID) [PMID 28514442, 33961781]; ZRANB1 (BioGRID) [PMID 35944360].
CHDH is in a complex with MAP1LC3A (CORUM) [PMID 25483962]; SQSTM1 (CORUM) [PMID 25483962].